Relations of Homo sapiens ESM1 in MSigDB transcription factor motif sets, through Pathway Commons

ESM1 has its expression controlled by ATF3; CREB1; CRX; CUX1; ELF1; ETS1; ETS2; FOXO4; FOXQ1; GABPA; GABPB2; HMGA1; LEF1; MAF; NF1; NFE2L1; ONECUT1; PITX2; SPI1; TEF; TFCP2; ZNF384.